Organism: Mus musculus
Source: Enrichr library ESCAPE
Set type: gene sets from embryonic stem cell studies: binding targets, perturbation responses, interactions and screen hits
Resource: http://www.maayanlab.net/ESCAPE/

Up-regulated or higher (349):
Slc38a7, ABPA, Limch1, LOC629091, Or1e17, Mbl2, Apof, Foxd4, Tlr5, Gabra1, Igkv1-132, Dbpht2, Dlx5, Fap, Stk32a, Tex18, Krtap6-1, Rgn, Lrrc63, Cacna1c, A130033P14, Ocm, Ermap, AY761184, 1700026J14Rik,
Pttg1ip2, Gm11545, B930099G20, Hrk, Cytl1, Ren1, Kcnmb2, Tzmp1, Krtap6-5, Vmn1r208, Ptpn20, Gm10109, Slc1a1, Gm8850, Or10h28, Serpinb1b, GM1315, 4931440P22Rik, Or10d5, Drd3, Pdzph1, BC040756, Dnah6, Trappc8, Ctcflos,
Lce1i, G730013B05Rik, Ccl20, Plcd4, 9130024F11Rik, C330022C24Rik, Pramel4, Cyp2t4, Or4p8, Phkg1, 4930465M20Rik, Gm1322, AI317395, Cts6, 2610300M13Rik, Platr9, Pcdh12, Cacna2d2, Psg19, Rit2, Or5g25, Ceacam13, AI747448, Scg3, 4931430N09Rik,
Cpa1, Mospd4, 4930430O22Rik, Cplx2, Fgf20, LOC639639, Tcl1b4, C230088H06Rik, Pfn4, Akap14, Anxa10, 1700027A07Rik, Asb10, Grifin, Sncaip, Pou4f2, Cdk5r2, Anp32-ps, Il31, Or8b35, Vmn1r174, Rnf112, Tmem252, Or2ag2b, Tpo,
Or5p76, 4930515G16Rik, Or1e1, Tns4, Klhl3, Tex16, Caln1, Krtap21-1, Agbl2, Klk13, Gm5821, Ube2u, Spesp1, Wnt7b, Gm550, Gm973, Zdhhc22, A730089K16Rik, Dio3, Sohlh1, 2310065F04Rik, Xkr9, Ccnb2-ps, 4930504C09Rik, Crygb,
Actl7b, Trim72, Ngp, Oas1h, Drc5, Trim43b, Pcdhb5, Gm7932, Kremen2, Hmx3, Mmd2, Larp4b, Rax, 1810053B23Rik, Thbd, Cyp4f14, Obscn, Gpr21, Klf17, Usp17la, Nol4l, 4930579C12Rik, 4932412D23Rik, 4930519F16Rik, Lrriq1,
Fmn2, Ceacam19, Cst13, Figla, Ism1, Or10a5, Tslrn1, Cmah, Dcstamp, ABP1, Klk1b11, Oprk1, Mapk10, Slc44a1, Rxfp1, Pramel6, Cyp3a11, Lgals2, Or6c215, Aadac, Nrarp, Tm9sf5, Psmb11, 1810007D17Rik, Gm13344,
4930432E11Rik, Zfp560, Ighv6-7, Klk1b24, Acsm3, Wdr17, Fcer1g, Bhlhe23, Fibin, Abo, Sbspon, Mroh2b, Alox15, TCRA-V8, Mageb4, Cartpt, 9630014M24Rik, Rfx6, 4930429B21Rik, Sh2d2a, Dlx1as, Tsga8, Muc19, Hkdc1, Slc51a,
Klk10, Ms4a4b, 4930405N21Rik, Or4c10b, Akr1c18, D13Ertd42e, Adam11, Adam22, Gcm2, EG546540, 5430427N15Rik, Onecut1, Tbx20, 4930449I04Rik, Ifi211, Hbb-bh1, Tcte2, Sult2a2, C2cd4b, Celf5, Gm5301, AU018829, Duoxa2, Ntrk1, Calml3,
Ftcd, Sema3c, Asb17os, Cntnap3, GM799, Cbfa2t3, 1700121N20Rik, Dlx4, Gm9796, Pkd2l1, Cdh19, Defb36, Or5p58, Trim43a, Gm6189, Mustn1, Spint5, Gabra4, Ang, Kctd18, Zfp352, Abhd2, Lrrtm2, Ubtfl1, Sez6,
Omt2b, Syndig1l, Rgs7bp, Pcdhac1, Gm6117, Or12e13, Angptl3, C230024C17Rik, Apob, C87499, Pabpc6, Scn2b, Papolb, Garem2, Or2t29, Slco4c1, S100a7l2, Slc25a53, Igh-V3660, RP23-433P19.11, Fancd2, Zfp933, Stfa2l1, Lpar3, Trpm6,
Cyp2c40, Scnn1b, 4732416N19Rik, Mcmdc2, Nnmt, Lrfn1, Tcstv6a, Otx2os1, Treml2, Speer9-ps1, Tsx, Xkr6, Tdpoz1, Gsta2, Gm4890, Pcdh15, Lsm14b, EG640081, Crisp1, BC089491, 4933408N05Rik, Fstl5, Or8b40, Or8d1b, Hecw1,
Rpe65, Tmprss11d, Sypl2, Majin, Vwa3b, Uba7, Tac4, Wnt2b, Gucy1a1, 5730510P18Rik, Kcne1, Acot3, Lmo7, Foxl2, Synpo, Hesx1, Tarm1, Defa23, 2310008N11Rik, Celf6, BC016579, Pcdhga3, Aldh1a3, Fbxw16, Kcns1,
Krt73, Atf7ip2, D730003K21Rik, Cfap206, Nol8, Ppp1r14d, Htr1f, Tspan8, Slc28a2, 9030625G05Rik, Mamstr, Akr1cl, Jhy, Atp1a4, Magee2, Sec14l4, Tgfb2, Prr32, Esrrb, Upk3b, Adgrb3, EG666692, Il34, Cyp2u1

Down-regulated or lower (257):
1110036E04Rik, 1700001J03Rik, 1700001K23Rik, 1700016P03Rik, 1700022F17Rik, 1700093J21Rik, 1700108N06Rik, 1700126G02Rik, 2210008F06Rik, 2300002M23Rik, 2310015A10Rik, 2310043L19Rik, 2510009E07Rik, 2610028H24Rik, 3110099E03Rik, 3830403N18Rik, 4833432E10Rik, 4930430J02Rik, 4930452G13Rik, 4930547E08Rik, 4930590L20Rik, 5430401F13Rik, 9430047G12Rik, 9630013K17Rik, 9930038B18Rik,
9930038K12RIK, A430042E23Rik, A530065N20Rik, A730054J21Rik, A830039N20Rik, A930015D03Rik, Abca6, Adamts5, AF529169, Afp, Ago4, AI451617, Amy1, Angpt1, Ank1, Ankk1, Ankub1, Apbb1ip, Apold1, Arhgap20, Arhgef6, Armh1, Arsi, Arsj, Asb5,
Asb9, AU021092, AW011738, AW112010, B230119M05Rik, B3galt1, BC005764, BC034902, Bcl2a1c, Bhlha15, Bmp10, Btbd8, Btn1a1, C130040N14Rik, C130060C02Rik, C79119, Cage1, Cpb1, Ccdc89, Cdh20, Cdk15, Ces1g, Ces2e, Cilp, Clec4a3,
Cnrip1, Colec11, Creb5, Crispld1, Csprs, Ctsk, Cxcl1, Cxcl17, Cyp1b1, Cyp2a5, Cyp2d26, D130007H15RIK, D130076A03Rik, Defb50, Dlgap2, Dlx4os, Dnhd1, Drc11l, E030047P09Rik, Efcab5, Eif4e1b, Elf4, Entpd1, Erc2, Ermn,
EST974366, Eya4, Fabp4, Fam170b, Fam217b, Fat4, Fbxw13, Fcrlb, Fgd3, Flrt1, Frem3, Fyb2, G630016G05Rik, Galns, Galnt13, Gata6, Gdnf, Glyat, Gm10760, Gm12070, GM1338, Gm14206, GM1643, Gm4166, GM6795,
Gm7898, Gngt1, Gpr84, Grid1, Gucy1b1, Gys2, Heph, Hes3, Hey2, Hhat, Hoxa3, Hoxa6, Hoxc11, Hoxc8, Ifna6, Ighm, Igkv3-9, Iigp1, Ikzf2, Il20ra, Il2rb, Il7, Irag1, Itgbl1, Itih4,
Klk5, Klra3, Klrb1c, Krt5, Lilrb4a, LOC432562, LOC432875, LOC56304, LOC665635, Lrcol1, Lrrn3, Magea13, Mamdc2, Megf11, Mrgpre, Nalf1, Nav3, Neurod5, Nfe2, Nlrp4e, Nme5, Nol4, Nos1ap, Nr4a3, Nrxn3,
Ntng1, Or13a20, Or4b12, Or4d11, Or52n3, Or7e178, Or7g18, Or9a2, P4ha3, Papss2, Pcdhac2, Pcsk2os2, Pglyrp1, Prl8a2, Prokr1, Proz, Prrt1, Prss1, Prss46, Ptger3, Ptgs2, Ptpn5, Ptprt, Ptprtos, Rfpl4,
Ripor2, Rnasel, Rnf148, Rpl10a-ps2, Runx3, Sack1b, Samsn1, Scgb1b19, Scn9a, Serpina1c, Shank2, Slc14a1, Slc15a3, Slc25a18, Slc34a2, Slc36a2, Slc41a2, Smg6, Smim1, Smpdl3a, Sorbs3, Sox5, Sox8, Spaca7, Spmip1,
Srpk3, Ssxb1, Ssxb13, Stfa1, Stra6, Styk1, Sult1c2, Sun5, Sytl2, Tab3, Themis, Tifa, Tmem217, Tnfaip8l3, Trim29, Trp63, Tspear, Ugt2b34, Unc5cl, Uox, Vax2os, Vmn1r148, Vmn1r23, Vmn1r237, Vnn1,
Vwa3a, W77162, Wfikkn2, Wnt10b, Yipf7, Zbtb42, Zfp68

Gene set: ZFAND3-19796622
Study: PMID:19796622
